# adipose tissue development

Organism: Xenopus tropicalis
Source: Gene Ontology annotations
Aspect: biological process
Evidence codes: IBA biological aspect of ancestor

The process whose specific outcome is the progression of adipose tissue over time, from its formation to the mature structure. Adipose tissue is specialized tissue that is used to store fat.

Genes annotated directly (1):
- gpr82 (G protein-coupled receptor 82): involved in, IBA

Identifier: GO:0060612
Parent terms: is a connective tissue development; part of animal organ development
